Organism: Homo sapiens
Source: miEAA, miRTarBase mature

microRNAs (8):
- hsa-miR-128-3p
- hsa-miR-148b-3p
- hsa-miR-27b-5p
- hsa-miR-4453
- hsa-miR-4538
- hsa-miR-4742-3p
- hsa-miR-4999-5p
- hsa-miR-941

microRNA set: FXYD2
